Organism: Mus musculus
Source: TFLink, small-scale evidence

Targets (2):
- Lhb (luteinizing hormone beta): inferred by curator [TRRUST]; PMID 29087512, 23284914
- Pgf (placental growth factor): inferred by curator [TRRUST]; PMID 13678594, 29087512

Transcription factor: Foxd1 (forkhead box D1)
